Organism: Homo sapiens
Source: Harmonizome dataset GeneSigDB Published Gene Signatures
Set type: PubMedID
Association: gene-PubMedID associations by PubMedID of publication reporting gene signature
Measurement: association by data aggregation

Genes (77):
ACVR1B, ADAR, AP1G1, APBB2, ARHGDIG, BCL2A1, BGLAP, BMP2, BPGM, BRME1, CD99L2, CDC27, CETN3, CKMT1A, CKS1B, CLDN10, CLN3, COG2, CTDSPL, DCK, DFFA, DVL1, DYRK4, EDNRB, ERP29,
FARSA, FZD5, GMPS, GNL1, GPSM1, GRB7, HNRNPF, HNRNPU, HSF2, IFNAR2, KIF5B, KRT6B, LRRC17, MAPKAPK2, MED13, MEN1, MTX1, MVP, NEDD4, NOMO3, NONO, PAK2, PDAP1, PDZD2, PFDN4,
PHKB, PIK3CD, PMS1, POLR2J, PPP6C, PSMC4, PTOV1, PYGL, RIT1, SCP2, SLN, SURF1, TFAP4, THOC1, TNFAIP1, TNNT3, UBE2E1, UBE2N, UBL4A, UNC13B, UQCRFS1, USO1, USP6NL, UVRAG, VEGFB,
WEE1, ZNF282

Gene list: 15492233-TableS3
Study: PMID:15492233
Link: http://genesigdb.org/genesigdb/signaturedetail.jsp?signatureId=15492233-TableS3
